Organism: Homo sapiens
Source: miEAA, NPInter mature

microRNAs (2):
- hsa-miR-149-3p
- hsa-miR-328-3p

microRNA set: NONHSAG026597
